Organism: Mus musculus
Source: MSigDB 2026.2.Mm, Mammalian Phenotype Ontology

Members (111):
- Ccm2 (cerebral cavernous malformation 2)
- Kif3a (kinesin family member 3A)
- Ep300 (E1A binding protein p300)
- Qki (quaking, KH domain containing RNA binding)
- Hdac7 (histone deacetylase 7)
- Actn4 (actinin alpha 4)
- F2 (coagulation factor II)
- Heg1 (heart development protein with EGF-like domains 1)
- Casp8 (caspase 8)
- Sos1 (SOS Ras/Rac guanine nucleotide exchange factor 1)
- Ramp2 (receptor (calcitonin) activity modifying protein 2)
- Nsdhl (NAD(P) dependent steroid dehydrogenase-like)
- Runx1 (runt related transcription factor 1)
- Braf (B-Raf proto-oncogene, serine/threonine kinase)
- Itgb8 (integrin beta 8)
- Mks1 (MKS transition zone complex subunit 1)
- Jup (junction plakoglobin)
- Rheb (Ras homolog enriched in brain)
- Kcnh2 (potassium voltage-gated channel, subfamily H (eag-related), member 2)
- Akap13 (A kinase anchor protein 13)
- F2r (coagulation factor II thrombin receptor)
- Rtel1 (regulator of telomere elongation helicase 1)
- Parva (parvin, alpha)
- Tmod1 (tropomodulin 1)
- Hacd2 (3-hydroxyacyl-CoA dehydratase 2)
- Daam1 (dishevelled associated activator of morphogenesis 1)
- Ece1 (endothelin converting enzyme 1)
- Hopx (HOP homeobox)
- Vcam1 (vascular cell adhesion molecule 1)
- Setd2 (SET domain containing 2)
- Cyp11a1 (cytochrome P450, family 11, subfamily a, polypeptide 1)
- Commd9 (COMM domain containing 9)
- Elp1 (elongator complex protein 1)
- Nf1 (neurofibromin 1)
- Hsd17b7 (hydroxysteroid (17-beta) dehydrogenase 7)
- Rttn (rotatin)
- Wasf2 (WASP family, member 2)
- Tdg (thymine DNA glycosylase)
- Tsc1 (TSC complex subunit 1)
- Tmsb4x (thymosin, beta 4, X chromosome)
- Med1 (mediator complex subunit 1)
- Tcf21 (transcription factor 21)
- Tpm1 (tropomyosin 1, alpha)
- Lats2 (large tumor suppressor 2)
- Tfpi (tissue factor pathway inhibitor)
- Ankrd17 (ankyrin repeat domain 17)
- Ptpn11 (protein tyrosine phosphatase, non-receptor type 11)
- Fbn1 (fibrillin 1)
- Adm (adrenomedullin)
- Pkd2 (polycystin 2, transient receptor potential cation channel)
- Hspg2 (perlecan (heparan sulfate proteoglycan 2))
- Nkx2-5 (NK2 homeobox 5)
- Flt4 (FMS-like tyrosine kinase 4)
- Traf7 (TNF receptor-associated factor 7)
- Setd5 (SET domain containing 5)
- Arid1a (AT-rich interaction domain 1A)
- Pkd1 (polycystin 1, transient receptor potential channel interacting)
- Myh10 (myosin, heavy polypeptide 10, non-muscle)
- Fhod3 (formin homology 2 domain containing 3)
- Glmn (glomulin, FKBP associated protein)
- Piezo1 (piezo-type mechanosensitive ion channel component 1)
- Pkp2 (plakophilin 2)
- Hand2 (heart and neural crest derivatives expressed 2)
- Hif1a (hypoxia inducible factor 1, alpha subunit)
- Mus81 (MUS81 structure-specific endonuclease subunit)
- Cxadr (coxsackie virus and adenovirus receptor)
- Cpt2 (carnitine palmitoyltransferase 2)
- Prmt7 (protein arginine N-methyltransferase 7)
- Hand2os1 (Hand2, opposite strand 1)
- Notch2 (notch 2)
- Senp2 (SUMO/sentrin specific peptidase 2)
- Ube4b (ubiquitination factor E4B)
- Cbfb (core binding factor beta)
- Tbx5 (T-box 5)
- Mgrn1 (mahogunin, ring finger 1)
- Erg (ETS transcription factor)
- Acvrl1 (activin A receptor, type II-like 1)
- Xiap (X-linked inhibitor of apoptosis)
- Tfrc (transferrin receptor)
- Ttn (titin)
- Dsg2 (desmoglein 2)
- Myocd (myocardin)
- Ncoa6 (nuclear receptor coactivator 6)
- Ift88 (intraflagellar transport 88)
- Cdk13 (cyclin dependent kinase 13)
- Itgb1 (integrin beta 1 (fibronectin receptor beta))
- Tgfbr2 (transforming growth factor, beta receptor II)
- Kmt2b (lysine (K)-specific methyltransferase 2B)
- Cyp51 (cytochrome P450, family 51)
- Mb (myoglobin)
- Glrx3 (glutaredoxin 3)
- Lpar4 (lysophosphatidic acid receptor 4)
- Pgap2 (post-GPI attachment to proteins 2)
- Ubr5 (ubiquitin protein ligase E3 component n-recognin 5)
- Tmem100 (transmembrane protein 100)
- Hand1 (heart and neural crest derivatives expressed 1)
- Myo18b (myosin XVIIIb)
- T (brachyury, T-box transcription factor T)
- Foxo1 (forkhead box O1)
- Eng (endoglin)
- Nfatc1 (nuclear factor of activated T cells, cytoplasmic, calcineurin dependent 1)
- Dll4 (delta like canonical Notch ligand 4)
- Gab1 (growth factor receptor bound protein 2-associated protein 1)
- Wt1 (WT1 transcription factor)
- Tnnt2 (troponin T2, cardiac)
- Tgfbr1 (transforming growth factor, beta receptor I)
- Adamts3 (ADAM metallopeptidase with thrombospondin type 1 motif 3)
- Ssr2 (signal sequence receptor, beta)
- Pabir1 (PP2A A alpha (PPP2R1A) and B55A (PPP2R2A) interacting phosphatase regulator 1)
- Pip5k1c (phosphatidylinositol-4-phosphate 5-kinase, type 1 gamma)
- Naca (nascent polypeptide-associated complex alpha polypeptide)

Gene list: MP_PERICARDIAL_EFFUSION
escape of fluid from blood vessels or lymphatic vessels into the fibrous sac surrounding the heart
Exact source: MP:0005312
